Organism: Mus musculus
Source: miEAA, GO Annotations indirect mature

microRNAs (20):
- mmu-miR-340-5p
- mmu-miR-329-3p
- mmu-miR-495-3p
- mmu-miR-1192
- mmu-miR-185-5p
- mmu-miR-124-3p
- mmu-miR-136-5p
- mmu-miR-880-3p
- mmu-miR-717
- mmu-miR-24-3p
- mmu-miR-362-3p
- mmu-miR-34b-5p
- mmu-miR-509-5p
- mmu-miR-882
- mmu-miR-149-5p
- mmu-miR-741-3p
- mmu-miR-758-3p
- mmu-miR-3064-3p
- mmu-miR-1264-3p
- mmu-miR-3473a

microRNA set: endoplasmic reticulum mannose trimming (GO:1904380)
